# NAD+ metabolic process

Organism: Pseudomonas aeruginosa PAO1
Source: Gene Ontology annotations
Aspect: biological process
Evidence codes: IEA electronic annotation

The chemical reactions and pathways involving nicotinamide adenine dinucleotide (NAD+), a coenzyme that interconverts with its reduced form, NADH, in many redox and catabolic reactions.

Genes annotated directly (1):
- PA3088 (NAD kinase): involved in, IEA

Further genes annotated to more specific terms (13):
kynU, nadA, nadB, nadC, nadD, nadE, PA1572, PA1823, PA3505, PA4149, PA4917, pncB1, pncB2

Identifier: GO:0019674
Synonyms: NAD (oxidized) metabolic process; NAD (oxidized) metabolism; NAD metabolic process; NAD metabolism; nicotinamide adenine dinucleotide metabolic process; nicotinamide adenine dinucleotide metabolism
Parent terms: is a purine nucleotide metabolic process; is a nicotinamide nucleotide metabolic process
Child terms with annotated genes: NADP+ biosynthetic process (3); NAD+ biosynthetic process (10); NAD+ catabolic process (1)
